Organism: Bos taurus
Source: Gene Ontology annotations
Aspect: biological process
Evidence codes: IBA biological aspect of ancestor; IDA direct assay; IEA electronic annotation; IMP mutant phenotype; ISS sequence or structural similarity

Genes annotated directly (12):
- CD74 (CD74 molecule): involved in, IEA
- DAGLB (diacylglycerol lipase beta): involved in, IEA
- PLA2G4A (phospholipase A2 group IVA): involved in, ISS; IEA
- PRXL2B (peroxiredoxin like 2B): involved in, IBA; IEA; ISS; ISS PMID:18006499
- PTGDS: involved in, IEA; ISS
- PTGES: involved in, ISS; IBA; IEA
- PTGES2: involved in, IDA PMID:10446427; IEA
- PTGES3: involved in, IBA; IEA
- PTGIS: involved in, IEA; ISS; IBA
- PTGS1 (prostaglandin-endoperoxide synthase 1): involved in, IEA
- PTGS2 (prostaglandin-endoperoxide synthase 2): involved in, IMP PMID:18824521; IMP PMID:21293029; IEA; ISS
- TBXAS1 (thromboxane A synthase 1): involved in, IEA; ISS

GO term: prostaglandin biosynthetic process
The chemical reactions and pathways resulting in the formation of prostaglandins, any of a group of biologically active metabolites which contain a cyclopentane ring.
Identifier: GO:0001516
Synonyms: prostaglandin anabolism; prostaglandin biosynthesis; prostaglandin formation; prostaglandin synthesis
Parent terms: is a prostaglandin metabolic process; is a prostanoid biosynthetic process
Child terms with annotated genes: cyclooxygenase pathway (4)
